long meiosis II spindle
Schizosaccharomyces pombe, PomBase single-locus phenotype annotations

A spindle phenotype in which the meiotic spindle is longer than normal during meiosis II.

Identifier: FYPO:0002222
Synonyms: elongated meiosis II spindle; long spindle during meiosis II; long spindle during second meiotic nuclear division; meiosis II spindle overextension
Parent terms: is a long meiotic spindle

Genes whose perturbation gives this phenotype (3):
- spo4 (serine/threonine protein kinase (DDK family) Spo4): spo4delta (deletion, microscopy) PMID:23370392; spo4-K95A (amino_acid_mutation, Not assayed or wild type, microscopy) PMID:23370392
- spo5 (meiotic RNA-binding protein 1): spo5delta (deletion, microscopy) PMID:23370392
- spo6 (Spo4-Spo6 kinase complex regulatory subunit Spo6): spo6delta (deletion, microscopy) PMID:23370392
